Organism: Homo sapiens
Source: Harmonizome dataset TargetScan Predicted Conserved microRNA Targets
Set type: microRNA
Association: target gene-microRNA associations predicted using conserved miRNA seed sequences
Measurement: association by computational motif search

Genes (11):
- ZBTB7A (zinc finger and BTB domain containing 7A)
- TSSK6 (testis specific serine kinase 6)
- DDN (dendrin)
- PTPRU (protein tyrosine phosphatase receptor type U)
- NFAT5 (nuclear factor of activated T cells 5)
- ACTR1A (actin related protein 1A)
- ISL2 (ISL LIM homeobox 2)
- KDM6B (lysine demethylase 6B)
- TRIOBP (TRIO and F-actin binding protein)
- SMPD3 (sphingomyelin phosphodiesterase 3)
- MAPK1 (mitogen-activated protein kinase 1)

Set: hsa-miR-4737
Link: http://www.targetscan.org/cgi-bin/targetscan/vert_70/targetscan.cgi?mirg=hsa-miR-4737
